# positive regulation of melanocyte differentiation

Organism: Homo sapiens
Source: miEAA, miRPathDB GO Biological process mature

microRNAs (9):
hsa-miR-205-5p, hsa-miR-429, hsa-miR-29a-3p, hsa-miR-200b-3p, hsa-miR-153-3p, hsa-miR-708-5p, hsa-miR-16-1-3p, hsa-miR-200c-3p, hsa-miR-125a-5p
